Organism: Homo sapiens
Source: Enrichr library Virus-Host PPI P-HIPSTer 2020
Set type: human proteins that interact, or are predicted to interact, with a virus or viral protein
Resource: http://phipster.org/

Genes (9):
GGA1, GGA2, GGA3, HGS, STAM, STAM2, TOM1, TOM1L1, TOM1L2

Gene set: Measles virus strain MVi/New York.USA/26.09/3 nucleocapsid protein (gene: N)
